hsa-miR-516b
Homo sapiens, Harmonizome dataset TargetScan Predicted Conserved microRNA Targets

Link: http://www.targetscan.org/cgi-bin/targetscan/vert_70/targetscan.cgi?mirg=hsa-miR-516b
Set type: microRNA
Association: target gene-microRNA associations predicted using conserved miRNA seed sequences
Measurement: association by computational motif search

Genes (410):
CHAF1B, TMEM183BP, C10orf55, FAM107A, SUMO2, RIC3, COPS2, NPEPPS, B3GAT3, CD109, CFAP44, MAP7D1, EGR1, DERL2, STK17A, RBM18, CFAP157, GRIA2, ADGRF2P, EGLN3, TMEM240, KPLCE, BGLAP, RWDD2A, TPCN1,
RMND5A, GSE1, TMEM53, GIN1, OLFML1, DPP10, KRT2, PLIN5, GJB7, GATA4, DNAJC25, FNBP4, KIF4A, SCARB2, CCNG1, VGLL2, STAG3L4, SLC44A1, TCAF2, TOX3, PARS2, TMEM183A, CBL, GYS1, YARS2,
THEM4, EP300, FNDC5, ZNFX1, PIK3R5, C1orf21, SNX22, SYNGR4, PHF24, SYT9, ZMYND10, ITGA9, BCDIN3D, SASH1, MAP4K4, KITLG, GRIA4, APOLD1, ZBTB7C, SUN2, PKP2, IL1RN, WARS1, LIN28B, KCNJ14,
ZFAND5, TSC22D3, ZNF396, DHCR24, PCDH18, KCNE3, CTCF, VIPAS39, MAZ, ADRB3, PIP5K1A, GRIP2, ADGRL3, FCGRT, CAB39, SLC2A4, HRH1, LEMD2, USP24, PPP2R3A, SEC61A1, MARCHF5, PGAP3, CAMTA2, RBM47,
GNPDA1, ID3, ITPRIP, VTI1A, FOXO3, PMP22, ZNF106, STX11, MEIS1, NPTXR, TMEM158, OXSR1, AUTS2, SORBS1, GALNT10, GABRB2, RAP1B, SMARCC1, OLA1, EIF2S1, SLC16A2, SH3PXD2A, EVI5, TSPYL6, CSNK2A1,
ZYX, TNFSF12-TNFSF13, TMEM115, TNFSF13, ANP32E, PADI2, FGF1, ZDHHC20, HCFC1, SRGAP3, FOSL2, DGKG, VAMP5, SLA, AAK1, CSF1, STAT3, TBL1XR1, NLN, ZNF805, RYBP, ZNF606, MPZ, ABI2, GIT1,
CLDN23, POLR3D, MXD3, TTC39C, BACH2, ADCY2, ING3, MED17, CXCL14, SLC26A9, PBOV1, NCBP3, ETS1, C2orf69, LRRC59, RBM4, FECH, FOXD2, ADCY5, TSPAN33, MIER3, METTL8, RLIM, TAFA5, CTPS2,
NFATC4, ABHD10, FAM8A1, RNF114, PAQR8, GDPD1, TWF1, CABLES1, HOXD9, NAA25, FGD6, HYAL1, FNBP1, PTMS, SMG5, ZNF654, AFG2A, POP4, FMOD, TMEM196, PRDM10, OLR1, RGS7BP, TMEM233, LHX6,
NFRKB, LZTFL1, MIER1, KLHL12, RALGAPB, MON2, PLAAT5, ALPL, FZD4, SYT6, SLC9A1, KRT85, ELP5, PTPN14, SZT2, AGAP3, PRDM12, NEFM, ZBTB43, KLHDC7B, SLC30A4, KAT6A, LAMP3, SLC2A1, UPP2,
SEC63, UBE2Q1, WDR37, ZC3H4, NHSL3, CDK6, CAPN12, TIMM50, SYP, NUCKS1, THAP5, MXD4, RAD23B, CCDC174, TFDP2, SLC2A12, LRRTM3, DLX4, TM9SF3, CPEB2, RNF150, FRMD4A, TMOD2, SNAP29, TMEM64,
MYCL, CPD, IPO7, CNOT2, NRP2, C3orf70, FOSB, FOXN3, ENAH, PTCH1, CACNA1I, NYX, KIF1B, EDA, MYADM, RABGEF1, COXFA4, YOD1, CENPO, MRPS25, PPP1R11, CRY2, ADAMTS5, LRFN4, HMGXB4,
UPF1, TAPT1, GLG1, TNFSF4, ARL3, HEG1, BBS4, DDX3X, PALM2AKAP2, SUFU, SPIB, BACH1, CNNM3, SMYD5, FXR1, HIPK2, CSRNP3, ATM, ULK2, KANK2, KIAA0930, CHURC1, CAPN5, NIT1, PCDHGB3,
PCDHGA11, PCDHGA5, PCDHGA4, PCDHGA7, PCDHGA6, PCDHGA1, PCDHGA3, PCDHGA2, PCDHGA8, PCDHGC4, PCDHGA12, PCDHGC3, PCDHGC5, PCDHGB7, PCDHGB4, PCDHGA9, PCDHGB1, PCDHGB2, PCDHGB5, SOX6, CELF2, PCDHGB6, PCDHGA10, MIPOL1, TEN1,
RTN4R, DLGAP2, IQSEC1, ADPRH, TMBIM6, MELTF, CPM, CLMN, NFAT5, GDAP1, ZNF862, COLGALT2, APLNR, NGFR, NFIB, AEBP2, AGAP2, TRABD2B, POU2F2, DLG4, NUFIP2, RANBP10, SDC3, RIMS4, BCL7A,
SAMD12, PYDC1, ACVR2B, RTL5, EFNB3, NT5DC3, MEGF11, CAMKK1, RAP2B, TP63, FRAS1, RBMS3, GJC1, TRAF1, PURB, GARRE1, NPR3, HS6ST3, ICA1L, CSNK1G1, HMGA2, LRATD1, SYT13, VSTM4, ITIH5,
CREBZF, ABL2, ONECUT2, NALF2, ARHGEF12, ADAM12, SYT7, HLCS, PCARE, RAPGEF5, IQCE, SYNRG, DSEL, RAB22A, SLC39A14, ZFP14, PPARGC1B, CTIF, GPRIN3, ADARB2, ZER1, SH3TC2, FAM227A, ZC3H7B, NEXMIF,
SLC46A1, CALN1, TMEM120B, CLCN5, RAB3B, PTPRT, GATAD2B, FMNL3, PARVA, MYLK3
